Gene list: infectious mononucleosis
Species: Homo sapiens
Database: Harmonizome dataset DISEASES Text-mining Gene-Disease Association Evidence Scores
Description: A viral infectious disease that results_in inflammation, located_in pharynx, has_material_basis_in Human herpesvirus 4 and has_symptom fever, has_symptom fatigue, has_symptom lymphadenopathy, and has_symptom splenomegaly. (Human Disease Ontology, DOID_8568)
Set type: disease
Association: gene-disease associations from automated text-mining of biomedical literature
Measurement: association by text-mining

Genes (150):
SH2D1A, PDLIM7, CD79A, CD4, GOLIM4, NUP153, SLAMF1, DMBT1, COLQ, HLA-A, AHSG, IL2, CD27, ALPG, ALPP, ALPL, CD244, LY9, GOT1, CD84, GOT2, ERVW-1, E2F2, GPR15, PRF1,
DNAJB2, RALY, DUT, GYPC, B3GAT1, GBP5, VIL1, CR2, FGFBP2, TPI1, CD38, B2M, RAG2, CD19, MAGT1, C19orf33, SRPK2, CDH9, LSM4, HERC5, HLA-C, KIF22, TMBIM4, GLUD2, TADA1,
IGHV4-34, RBPJ, HLA-B, CCR7, NCAM1, TLR9, APOH, PAX5, CD8B, CFI, FGFR2, GUSB, IL10, KIR3DL1, CD48, FASLG, LTA, XIAP, IL2RA, RETREG1, SLAMF6, RAG1, EBI3, BATF, FUT4,
GNPDA1, LRCH4, IGHV4-39, ACTN2, ADGRL4, KLRD1, TIA1, KLRB1, IFNA1, CRP, IL1A, RFXANK, CHL1, CD5, HP, HPR, CSF1, CD69, PRSS21, XG, MANF, CDK8, TAB1, GBP1, LAP3,
NT5E, SUMO1, CD40, FTL, FTH1, PIGN, TMEM132D, ABHD14A, CCL3, CORO1A, SERPINA4, CSPG5, TRAF6, CD276, POMC, PAX2, ITGAM, USP7, CXCL9, IRF4, ZBTB48, ITGAL, GLIS2, GH2, CD72,
SEPTIN2, IL18, PLCE1, LYZ, OAS1, CFP, DLD, TNF, FOXP3, ALB, F2, TUB, CR1, MTSS1, RIPK2, PNP, SUV39H1, CD7, OAT, LDHA, BCL6, GLUD1, UNC13D, EFNA5, FYN
